Organism: Mus musculus
Source: Enrichr library KOMP2 Mouse Phenotypes 2022
Set type: genes associated with a phenotype
Resource: https://www.mousephenotype.org/

Genes (14):
- Cimap1d (CIMAP1 family member D)
- Clic5 (chloride intracellular channel 5)
- Elmod1 (ELMO/CED-12 domain containing 1)
- Grxcr1 (glutaredoxin, cysteine rich 1)
- Kcne1 (potassium voltage-gated channel, Isk-related subfamily, member 1)
- Myo6 (myosin VI)
- Nisch (nischarin)
- Pcdh20 (protocadherin 20)
- Pjvk (pejvakin)
- Ppfia2 (protein tyrosine phosphatase, receptor type, f polypeptide (PTPRF), interacting protein (liprin), alpha 2)
- Rbpjl (recombination signal binding protein for immunoglobulin kappa J region-like)
- Serpinb12 (serine (or cysteine) peptidase inhibitor, clade B (ovalbumin), member 12)
- Sipa1 (signal-induced proliferation associated gene 1)
- Tmie (transmembrane inner ear)

Gene list: Head Bobbing (MP:0001410)
